Organism: Canis lupus familiaris
Source: Gene Ontology annotations
Aspect: biological process
Evidence codes: IEA electronic annotation

Genes annotated directly (1):
- ALOX15 (arachidonate 15-lipoxygenase): involved in, IEA

GO term: lipoxin A4 biosynthetic process
The chemical reactions and pathways resulting in the formation of lipoxin A4. Lipoxin A4 is a C20 hydroxy fatty acid having (5S)-, (6R)- and (15S)-hydroxy groups as well as (7E)- (9E)-, (11Z)- and (13E)-double bonds.
Identifier: GO:2001303
Synonyms: lipoxin A4 anabolism; lipoxin A4 biosynthesis; lipoxin A4 formation; lipoxin A4 synthesis; LXA4 anabolism; LXA4 biosynthesis
Parent terms: is a unsaturated fatty acid biosynthetic process; is a long-chain fatty acid biosynthetic process; is a lipoxin biosynthetic process; is a lipoxin A4 metabolic process
